Therapeutic Target Database, patented-recorded target

Drugs by highest clinical status
Patented: Phenylate derivative 1 (inhibitor); Bromo benzyl ether derivative 1 (inhibitor); PMID30107136-Compound-Example3 (inhibitor); PMID30107136-Compound-Example50 (inhibitor); Cyclic peptidomimetic derivative 1 (inhibitor); Peptide analog 2 (inhibitor); PMID30107136-Compound-Example49 (inhibitor); Phenylate derivative 2 (inhibitor); PMID30107136-Compound-Example45 (inhibitor); PMID30107136-Compound-Example4 (inhibitor); PMID30107136-Compound-Example14 (inhibitor); PMID30107136-Compound-Example8 (inhibitor); PMID30107136-Compound-Example59 (inhibitor); Cyclic peptidomimetic derivative 2 (inhibitor); PMID30107136-Compound-Example52 (inhibitor); PMID30107136-Compound-Example46 (inhibitor); PMID30107136-Compound-Example43 (inhibitor); PMID30107136-Compound-Example47 (inhibitor); Aromatic ethylene derivative 1 (inhibitor); Benzyl phenyl ether derivative 1 (inhibitor); Macrocyclic peptide analog 2 (inhibitor); PMID30107136-Compound-Example57 (inhibitor); N-phenyl-pyridine-2-carboxamide derivative 2 (inhibitor); Cyclic peptidomimetic derivative 3 (inhibitor); 1,2,4-oxadiazole derivative 4 (inhibitor); N-phenyl-pyridine-2-carboxamide derivative 1 (inhibitor); PMID30107136-Compound-Example42 (inhibitor); PMID30107136-Compound-Example48 (inhibitor); Peptide analog 5 (inhibitor); PMID30107136-Compound-Example60 (inhibitor); PMID30107136-Compound-Example54 (inhibitor); 1,3,4-oxadiazole derivative 5 (inhibitor); 1,3,4-oxadiazole derivative 4 (inhibitor); PMID30107136-Compound-Example41 (inhibitor); 1,2,4-oxadiazole derivative 5 (inhibitor); Peptide analog 3 (inhibitor); 1,3,4-thiadiazole derivative 1 (inhibitor); Benzyl phenyl ether derivative 2 (inhibitor); Peptide analog 6 (inhibitor); PMID30107136-Compound-Example53 (inhibitor); PMID30107136-Compound-Example7 (inhibitor); 3-substituted-1,2,4-oxadiazole derivative 2 (inhibitor); Macrocyclic peptide analog 3 (inhibitor); 1,3,4-thiadiazole derivative 2 (inhibitor); 1,3-dihydroxy phenyl derivative 1 (inhibitor); Bromo benzyl ether derivative 2 (inhibitor); PMID30107136-Compound-Example13 (inhibitor); Aromatic acetylene derivative 1 (inhibitor); Macrocyclic peptide analog 1 (inhibitor); PMID30107136-Compound-Example58 (inhibitor); Peptide analog 1 (inhibitor); PMID30107136-Compound-Example51 (inhibitor); 1,2,4-oxadiazole derivative 7 (inhibitor); PMID30107136-Compound-Example44 (inhibitor); 1,2,4-oxadiazole derivative 6 (inhibitor); 1,3-dihydroxy phenyl derivative 2 (inhibitor); 1,3,4-oxadiazole derivative 3 (inhibitor); 1,3,4-oxadiazole derivative 6 (inhibitor); 3-substituted-1,2,4-oxadiazole derivative 1 (inhibitor); Peptide analog 4 (inhibitor)
Patented: Macrocycle derivative 6 (inhibitor); PMID30107136-Compound-Example12 (inhibitor); Macrocycle derivative 1 (inhibitor); Macrocycle derivative 9 (inhibitor); Macrocycle derivative 2 (inhibitor); Biaryl compound 1 (inhibitor); Macrocycle derivative 3 (inhibitor); PMID30107136-Compound-Example11 (inhibitor); Macrocycle derivative 8 (inhibitor); Biaryl compound 2 (inhibitor); Macrocycle derivative 5 (inhibitor); Macrocycle derivative 7 (inhibitor); Macrocycle derivative 4 (inhibitor)
Preclinical: MAX-10129 (inhibitor)
Investigative: PMID30247903-Compound-General structure26 (inhibitor); PMID30247903-Compound-General structure37 (inhibitor); PMID30247903-Compound-General structure40 (inhibitor); PMID30247903-Compound-General structure29 (inhibitor); PMID30247903-Compound-General structure44 (inhibitor); PMID30247903-Compound-General structure36 (inhibitor); PMID30247903-Compound-General structure41 (inhibitor); PMID30247903-Compound-General structure30 (inhibitor); PMID30247903-Compound-General structure19 (inhibitor); PMID30247903-Compound-General structure39 (inhibitor); PMID30247903-Compound-General structure38 (inhibitor); PMID30247903-Compound-General structure45 (inhibitor); PMID30247903-Compound-General structure33 (inhibitor); PMID30247903-Compound-General structure42 (inhibitor); PMID30247903-Compound-General structure43 (inhibitor); PMID30247903-Compound-General structure46 (inhibitor); PMID30247903-Compound-General structure31 (inhibitor); PMID30247903-Compound-General structure18 (inhibitor); PMID30247903-Compound-General structure28 (inhibitor); PMID30247903-Compound-General structure35 (inhibitor); PMID30247903-Compound-General structure27 (inhibitor); PMID30247903-Compound-General structure34 (inhibitor); PMID30247903-Compound-General structure32 (inhibitor)

Function: The PD-1/PD-L1 axis is probably also important for immune evasion of B-cell lymphomas with a viral aetiology, including those associated with human immunodeficiency virus (HIV) and Epstein-Barr virus (EBV).
Synonyms: Programmed cell death 1/Programmed cell death 1 ligand 1 PPI
Gene: PDCD1-CD274
Target: PD-1-PD-L1 interaction (PD-1/PD-L1 PPI)
